Gene list: positive regulation of triglyceride biosynthetic process
Species: Homo sapiens
Database: Harmonizome dataset GO Biological Process Annotations 2025
Description: Any process that increases the rate, frequency, or extent of triglyceride biosynthesis. Triglyceride biosynthesis is the collection of chemical reactions and pathways resulting in the formation of triglyceride, any triester of glycerol. (Gene Ontology, GO_0010867)
Link: http://amigo.geneontology.org/amigo/term/GO:0010867
Set type: biological process
Association: gene-biological process associations from curated gene annotations
Measurement: association by literature curation

Genes (12):
CNEP1R1, CTDNEP1, GPLD1, KAT5, LDLR, MFSD2A, NR1H2, NR1H3, PLIN5, SCARB1, SLC27A1, SREBF1
